microRNA set: positive regulation of proton-transporting ATP synthase activity, rotational mechanism (GO:1905273)
Species: Homo sapiens
Database: miEAA, GO Annotations indirect mature

microRNAs (28):
hsa-miR-548j-3p hsa-miR-548g-3p hsa-miR-217-5p hsa-miR-4714-5p hsa-miR-6754-3p hsa-miR-5584-3p hsa-miR-4778-3p hsa-miR-5197-5p hsa-miR-4286 hsa-miR-3667-3p hsa-miR-197-3p hsa-miR-6752-3p hsa-miR-670-5p hsa-miR-18a-5p hsa-miR-29a-5p hsa-miR-3613-3p hsa-miR-412-3p hsa-miR-6734-3p hsa-miR-548av-3p hsa-miR-3920 hsa-miR-6807-3p hsa-miR-3124-3p hsa-miR-6868-3p hsa-miR-205-5p hsa-miR-1-3p
hsa-miR-183-5p hsa-miR-6875-3p hsa-miR-148a-5p
